efavirenz
Homo sapiens, DSigDB

Evidence: ChEMBL activity

Targets (6):
- ABCB1 (ATP binding cassette subfamily B member 1)
- ABCC1 (ATP binding cassette subfamily C member 1 (ABCC1 blood group))
- ABCC2 (ATP binding cassette subfamily C member 2)
- ABCC3 (ATP binding cassette subfamily C member 3)
- ABCG2 (ATP binding cassette subfamily G member 2 (JR blood group))
- NPSR1 (neuropeptide S receptor 1): Potency 10000.0 nM
